microRNA set: Btbd9
Species: Mus musculus
Database: miEAA, miRTarBase mature

microRNAs (2):
- mmu-miR-1199-5p
- mmu-miR-1903
